# cerebral internal capsule

Organism: Mus musculus
Source: Alliance of Genome Resources curated wild-type expression
Aspect: anatomical structure

Genes expressed here (43):
- Bcl11b (B cell leukemia/lymphoma 11B): (TS27, immunohistochemistry) PMID:33484574
- C1ql1 (complement component 1, q subcomponent-like 1): (TS28, RNA in situ) PMID:20525073
- C1ql3 (C1q-like 3): (TS28, RNA in situ) PMID:20525073
- Cask (calcium/calmodulin dependent serine protein kinase): (TS27, immunohistochemistry) PMID:27321927
- Chl1 (cell adhesion molecule L1-like): (TS27, immunohistochemistry) PMID:29099309
- Chst8 (carbohydrate sulfotransferase 8): (TS23, RNA in situ) PMID:21267068
- Cnr1 (cannabinoid receptor 1): (TS27, immunohistochemistry) PMID:18973587
- Cntn5 (contactin 5): (TS28, immunohistochemistry) PMID:28346043
- Coro1c (coronin, actin binding protein 1C): (TS28, immunohistochemistry) PMID:15813925
- Cyp17a1 (cytochrome P450, family 17, subfamily a, polypeptide 1): (TS27, immunohistochemistry) PMID:7588260; (TS28, immunohistochemistry) PMID:7588260; 2 more
- Efnb1 (ephrin B1): (TS23, RNA in situ) PMID:21267068
- Epha3 (Eph receptor A3): (TS24, immunohistochemistry) PMID:15892098
- Epha4 (Eph receptor A4): (TS28, immunohistochemistry) PMID:14516691; (TS27, immunohistochemistry) PMID:14516691
- Epha7 (Eph receptor A7): (TS22, immunohistochemistry) PMID:10640695
- Eva1c (eva-1 homolog C): (TS27, immunohistochemistry) PMID:24040182; (TS28, immunohistochemistry) PMID:24040182; 2 more
- Fezf2 (Fez family zinc finger 2): (TS27, knock-in reporter) PMID:23818142
- Flot2 (flotillin 2): (TS22, immunohistochemistry) PMID:21068336
- Fzd10 (frizzled class receptor 10): (TS28, RNA in situ) PMID:19056517
- Gbx2 (gastrulation brain homeobox 2): (TS22, knock-in reporter) PMID:28219675
- Ina (internexin neuronal intermediate filament protein, alpha): (TS22, immunohistochemistry) PMID:28219675
- Klk6 (kallikrein related-peptidase 6): (TS28, RNA in situ) PMID:10753908
- L1cam (L1 cell adhesion molecule): (TS24, immunohistochemistry) PMID:15892098; (TS25, immunohistochemistry) PMID:12209834; 4 more
- Lpar1 (lysophosphatidic acid receptor 1): (TS28, RNA in situ) PMID:9717712
- Mbp (myelin basic protein): (TS28, immunohistochemistry) PMID:18490449
- Nefm (neurofilament, medium polypeptide): (TS26, immunohistochemistry) PMID:35379703; (TS26, immunohistochemistry) PMID:22923088; 2 more
- Neo1 (neogenin): (TS28, immunohistochemistry) PMID:23457482; (TS24, immunohistochemistry) PMID:23457482
- Ntn1 (netrin 1): (TS24, RNA in situ) PMID:17450135; (TS22, RNA in situ) PMID:17450135; 1 more
- Opalin (oligodendrocytic myelin paranodal and inner loop protein): (TS28, immunohistochemistry) PMID:18490449
- Plp1 (proteolipid protein (myelin) 1): (TS28, RNA in situ) PMID:9717712; (TS27, RNA in situ) PMID:7869079
- Prkaca (protein kinase, cAMP dependent, catalytic, alpha): (TS28, RNA in situ) PMID:2619996
- Prkacb (protein kinase, cAMP dependent, catalytic, beta): (TS28, RNA in situ) PMID:2619996
- Prkar1a (protein kinase, cAMP dependent regulatory, type I, alpha): (TS28, RNA in situ) PMID:2619996
- Prkar1b (protein kinase, cAMP dependent regulatory, type I beta): (TS28, RNA in situ) PMID:2619996
- Prkar2a (protein kinase, cAMP dependent regulatory, type II alpha): (TS28, RNA in situ) PMID:2619996
- Prkar2b (protein kinase, cAMP dependent regulatory, type II beta): (TS28, RNA in situ) PMID:2619996
- Ptprd (protein tyrosine phosphatase receptor type D): (TS28, immunohistochemistry) PMID:27026654
- Rgma (repulsive guidance molecule family member A): (TS28, immunohistochemistry) PMID:23457482; (TS24, immunohistochemistry) PMID:23457482
- Rgmb (repulsive guidance molecule family member B): (TS24, immunohistochemistry) PMID:23457482; (TS28, immunohistochemistry) PMID:23457482
- Sema6a (sema domain, transmembrane domain (TM), and cytoplasmic domain, (semaphorin) 6A): (TS25, immunohistochemistry) PMID:19063725
- Slc12a2 (solute carrier family 12, member 2): (TS28, RNA in situ) PMID:11287208
- Slc29a4 (solute carrier family 29 (nucleoside transporters), member 4): (TS28, RNA in situ) PMID:17408864
- Trf (transferrin): (TS28, RNA in situ) PMID:2619996
- Trmt1l (tRNA methyltransferase 1 like): (TS28, knock-in reporter) PMID:17198746

Identifier: EMAPA:35437
Parent terms: part of cerebral hemisphere white matter
